Organism: Homo sapiens
Source: Human Phenotype Ontology gene annotations

Genes with this phenotype in their diseases (1):
- LMNB2 (lamin B2): lipodystrophy, partial, acquired, susceptibility to (OMIM:608709, 1/1)

Phenotype: Loss of subcutaneous adipose tissue from upper limbs
Identifier: HP:0009056
Synonyms: Loss of fat tissue below the skin from upper limbs
Parent terms: is a Loss of subcutaneous adipose tissue in limbs
